# GO0009968 negative regulation of signal transduction

Organism: Homo sapiens
Source: miEAA, miRWalk GO mature

microRNAs (29):
hsa-miR-124-3p, hsa-miR-125a-5p, hsa-miR-125b-5p, hsa-miR-1296-5p, hsa-miR-130a-3p, hsa-miR-130b-3p, hsa-miR-145-5p, hsa-miR-148a-3p, hsa-miR-155-5p, hsa-miR-16-5p, hsa-miR-186-5p, hsa-miR-194-5p, hsa-miR-197-3p, hsa-miR-19b-3p, hsa-miR-203a-3p, hsa-miR-205-5p, hsa-miR-21-5p, hsa-miR-22-3p, hsa-miR-221-3p, hsa-miR-23b-3p, hsa-miR-24-3p, hsa-miR-26b-5p, hsa-miR-30a-5p, hsa-miR-335-5p, hsa-miR-375-3p,
hsa-miR-615-3p, hsa-miR-7-5p, hsa-miR-9-5p, hsa-miR-93-3p
